Therapeutic Target Database, successful target

Drugs by highest clinical status
Approved: GDC-0199 (modulator); MCI-186 (regulator (upregulator)); Taxol (modulator)
Phase 3: Oblimersen (inhibitor); RG7601 (modulator); Taxol/Paraplatin/Herceptin (modulator); ABT-263 (inhibitor)
Phase 2/3: Thymoquinone
Phase 2: Gossypol (regulator); PI-88/Taxotere (modulator); Obatoclax (inhibitor)
Phase 1/2: APG-2575; APG-1252; AZD0466
Phase 1: BCL201 (inhibitor); Pc4 (agonist); BGB-11417; LP-108; LOXO-338; VOB560; AI-850 (modulator); Irofulven/Taxotere (modulator)
Patented: Indole-based analog 2 (inhibitor); PMID27744724-Compound-10 (inhibitor); PMID27744724-Compound-21 (inhibitor); Indole-based analog 3 (inhibitor); PMID27744724-Compound-18 (inhibitor)
Terminated: ABT-737 (inhibitor)
Investigative: WL-276 (modulator); N-phenyl-2,3,4-trihydroxy-5-benzyl-benzamide (inhibitor); 5,10-Dioxy-2-phenyl-benzo[g]pteridin-4-ylamine (inhibitor); modified HA14-1 compounds (cancer) (modulator); Apogossypol (inhibitor); 2,3,4-trihydroxy-5-isopropyl-N-phenyl-benzamide (inhibitor); 4,5-dibenzylbenzene-1,2-diol (inhibitor); TW-37 (inhibitor); QEDIIRNIARHLAQVGDSMDR (inhibitor)

Function: Regulates cell death by controlling the mitochondrial membrane permeability. Appears to function in a feedback loop system with caspases. Inhibits caspase activity either by preventing the release of cytochrome c from the mitochondria and/or by binding to the apoptosis-activating factor (APAF-1). May attenuate inflammation by impairing NLRP1-inflammasome activation, hence CASP1 activation and IL1B release. Suppresses apoptosis in a variety of cell systems including factor-dependent lymphohematopoietic and neural cells.
Class: B-cell lymphoma Bcl-2
Synonyms: Bcl-2
Gene: BCL2
Target: Apoptosis regulator Bcl-2 (BCL-2)
